Compound: CL-418233
Species: Homo sapiens
Database: Probes & Drugs

Targets (7):
- ALDH1A1 (aldehyde dehydrogenase 1 family member A1): biochemical pActivity 4.4
- ALOX15 (arachidonate 15-lipoxygenase): biochemical pActivity 4.4
- FTL (ferritin light chain): biochemical pActivity 4.45
- HSD17B10 (hydroxysteroid 17-beta dehydrogenase 10): biochemical pActivity 4.6
- MAPT (microtubule associated protein tau): biochemical pActivity 4.7
- NPSR1 (neuropeptide S receptor 1): biochemical pActivity 5.0
- RORC (RAR related orphan receptor C): biochemical pActivity 5.2
